# proline degradation

Organism: Homo sapiens
Source: HumanCyc, ConsensusPathDB

Genes (2):
- ALDH4A1 (aldehyde dehydrogenase 4 family member A1)
- PRODH (proline dehydrogenase 1)
